Organism: Homo sapiens
Source: Probes & Drugs

Targets (6):
- KDM4E (lysine demethylase 4E): biochemical pActivity 5.5
- PTPN11 (protein tyrosine phosphatase non-receptor type 11): biochemical pActivity 5.5
- ALDH1A1 (aldehyde dehydrogenase 1 family member A1): biochemical pActivity 4.5
- HPGD (15-hydroxyprostaglandin dehydrogenase): biochemical pActivity 4.55
- RECQL (RecQ like helicase): biochemical pActivity 5.2
- SMN1 (survival of motor neuron 1, telomeric): biochemical pActivity 6.7

Compound: PD230129
